# adult midgut muscle cell

Organism: Drosophila melanogaster
Source: FlyBase phenotype annotations (phenotypic class, or the anatomical structure affected)

Muscle cell of a muscle of the adult midgut, surrounding the epithelium (Miller, 1950).

Genes whose perturbation gives this phenotype (2):
- Atg101 (Autophagy-related 101): Atg101<6h> PMID:30760524
- Diedel (diedel): Diedel<Δ1> PMID:35522719

Further genes annotated to more specific terms (1):
- Cip4 (Cdc42-interacting protein 4)

Identifier: FBbt:00003534
Parent terms: is a adult visceral muscle cell; is a midgut muscle cell; part of adult midgut
Child terms with annotated genes: adult midgut circular muscle cell (1); adult midgut longitudinal muscle cell (1)
